proline transport
Homo sapiens, Gene Ontology annotations

The directed movement of proline, pyrrolidine-2-carboxylic acid, into, out of or within a cell, or between cells, by means of some agent such as a transporter or pore.

Identifier: GO:0015824
Parent terms: is a neutral amino acid transport; is a L-amino acid transport
Child terms with annotated genes: L-proline transmembrane transport (3)
Aspect: biological process
Evidence codes: IBA biological aspect of ancestor; IDA direct assay; IEA electronic annotation; IMP mutant phenotype; ISS sequence or structural similarity; TAS traceable author statement

Genes annotated directly (9):
- SLC1A4 (solute carrier family 1 member 4): involved in, IDA PMID:14502423
- SLC36A4 (solute carrier family 36 member 4): involved in, IDA PMID:21097500
- SLC38A2 (solute carrier family 38 member 2): involved in, ISS; IEA
- SLC3A2 (solute carrier family 3 member 2): involved in, IDA PMID:10574970
- SLC6A15 (solute carrier family 6 member 15): involved in, ISS; IEA
- SLC6A17 (solute carrier family 6 member 17): involved in, ISS; IBA; IEA
- SLC6A20 (solute carrier family 6 member 20): involved in, IMP PMID:19033659
- SLC6A7 (solute carrier family 6 member 7): involved in, IDA (occurs in synaptic membrane; part of brain) PMID:7651355; TAS PMID:7651355; IBA
- SLC7A5 (solute carrier family 7 member 5): involved in, IDA PMID:10574970
